Organism: Homo sapiens
Source: Probes & Drugs

Targets (7):
- ADORA1 (adenosine A1 receptor): biochemical pActivity 7.41
- ADORA2A (adenosine A2a receptor): biochemical pActivity 6.12
- ADORA3 (adenosine A3 receptor): biochemical pActivity 7.33
- BLM (BLM RecQ like helicase): biochemical pActivity 7.15
- GMNN (geminin DNA replication inhibitor): biochemical pActivity 4.8
- NFO: biochemical pActivity 5.0
- PMP22 (peripheral myelin protein 22): biochemical pActivity 4.67

Compound: METRIFUDIL
